Gene set: Thrombocytopenia essential
Species: Homo sapiens
Database: Enrichr library Rare Diseases AutoRIF Gene Lists
Set type: genes associated with a disease
Resource: https://amp.pharm.mssm.edu/geneshot/

Genes (118):
- RIGI (RNA sensor RIG-I)
- PTH (parathyroid hormone)
- GFI1B (growth factor independent 1B transcriptional repressor)
- JAK2 (Janus kinase 2)
- CIT (citron rho-interacting serine/threonine kinase)
- GALE (UDP-galactose-4-epimerase)
- MAF (MAF bZIP transcription factor)
- BCR (BCR activator of RhoGEF and GTPase)
- CD19 (CD19 molecule)
- CTLA4 (cytotoxic T-lymphocyte associated protein 4)
- CD40 (CD40 molecule)
- ICAM1 (intercellular adhesion molecule 1)
- TNF (tumor necrosis factor)
- NBEAL2 (neurobeachin like 2)
- THPO (thrombopoietin)
- IL11 (interleukin 11)
- ITCH (itchy E3 ubiquitin protein ligase)
- TLE5 (TLE family member 5, transcriptional modulator)
- RBM8A (RNA binding motif protein 8A)
- PTS (6-pyruvoyltetrahydropterin synthase)
- JAK1 (Janus kinase 1)
- ABO (ABO, alpha 1-3-N-acetylgalactosaminyltransferase and alpha 1-3-galactosyltransferase)
- PF4 (platelet factor 4)
- CASP8 (caspase 8)
- MYD88 (MYD88 innate immune signal transduction adaptor)
- MTOR (mechanistic target of rapamycin kinase)
- SRF (serum response factor)
- SRI (sorcin)
- TNFSF13B (TNF superfamily member 13b)
- MAFG (MAF bZIP transcription factor G)
- NLRP3 (NLR family pyrin domain containing 3)
- CALR (calreticulin)
- TERT (telomerase reverse transcriptase)
- IL10 (interleukin 10)
- EPO (erythropoietin)
- C5 (complement C5)
- TPO (thyroid peroxidase)
- STAT3 (signal transducer and activator of transcription 3)
- RHOA (ras homolog family member A)
- RHO (rhodopsin)
- CD2 (CD2 molecule)
- CD34 (CD34 molecule)
- KIT (KIT proto-oncogene, receptor tyrosine kinase)
- NPM1 (nucleophosmin 1)
- CAPS (calcyphosine)
- CFB (complement factor B)
- ATG7 (autophagy related 7)
- IDE (insulin degrading enzyme)
- CRP (C-reactive protein)
- CD5 (CD5 molecule)
- TPM3 (tropomyosin 3)
- EFS (embryonal Fyn-associated substrate)
- ANKRD26 (ankyrin repeat domain 26)
- STIM1 (stromal interaction molecule 1)
- ADAMTS13 (ADAM metallopeptidase with thrombospondin type 1 motif 13)
- BAK1 (BCL2 antagonist/killer 1)
- APC (APC regulator of Wnt signaling pathway)
- POMC (proopiomelanocortin)
- GATA2 (GATA binding protein 2)
- KY (kyphoscoliosis peptidase)
- MPL (MPL proto-oncogene, thrombopoietin receptor)
- TG (thyroglobulin)
- HP (haptoglobin)
- LAT (linker for activation of T cells)
- NFE2 (nuclear factor, erythroid 2)
- CD38 (CD38 molecule)
- TBK1 (TANK binding kinase 1)
- RUNX1 (RUNX family transcription factor 1)
- CD14 (CD14 molecule)
- GATA1 (GATA binding protein 1)
- MAG (myelin associated glycoprotein)
- CD36 (CD36 molecule (CD36 blood group))
- SYK (spleen associated tyrosine kinase)
- CEBPA (CCAAT enhancer binding protein alpha)
- CAD (carbamoyl-phosphate synthetase 2, aspartate transcarbamylase, and dihydroorotase)
- TAT (tyrosine aminotransferase)
- CSF3R (colony stimulating factor 3 receptor)
- CIC (capicua transcriptional repressor)
- BID (BH3 interacting domain death agonist)
- C3 (complement C3)
- CFH (complement factor H)
- CDKN1A (cyclin dependent kinase inhibitor 1A)
- BAD (BCL2 associated agonist of cell death)
- MRTFA (myocardin related transcription factor A)
- CD4 (CD4 molecule)
- ZFPM1 (zinc finger protein, FOG family member 1)
- THBD (thrombomodulin)
- ABL1 (ABL proto-oncogene 1, non-receptor tyrosine kinase)
- CD59 (CD59 molecule (CD59 blood group))
- FAS (Fas cell surface death receptor)
- PDGFRB (platelet derived growth factor receptor beta)
- MAL (mal, T cell differentiation protein (MAL blood group))
- CXCR4 (C-X-C motif chemokine receptor 4)
- FH (fumarate hydratase)
- TF (transferrin)
- THBS1 (thrombospondin 1)
- LOX (lysyl oxidase)
- ETV6 (ETS variant transcription factor 6)
- VWF (von Willebrand factor)
- CA2 (carbonic anhydrase 2)
- REN (renin)
- BAX (BCL2 associated X, apoptosis regulator)
- CDC42 (cell division cycle 42)
- TANK (TRAF family member associated NFKB activator)
- CD46 (CD46 molecule)
- CXCL12 (C-X-C motif chemokine ligand 12)
- GPI (glucose-6-phosphate isomerase)
- STX2 (syntaxin 2)
- C1GALT1 (core 1 synthase, glycoprotein-N-acetylgalactosamine 3-beta-galactosyltransferase 1)
- BCL2L1 (BCL2 like 1)
- GAN (gigaxonin)
- DNMT3A (DNA methyltransferase 3 alpha)
- FLI1 (Fli-1 proto-oncogene, ETS transcription factor)
- MYH9 (myosin heavy chain 9)
- GP1BA (glycoprotein Ib platelet subunit alpha)
- CYP2C8 (cytochrome P450 family 2 subfamily C member 8)
- TTPA (alpha tocopherol transfer protein)
- SRC (SRC proto-oncogene, non-receptor tyrosine kinase)
